Organism: Homo sapiens
Source: ChEA3, Enrichr query co-occurrence library
Content: the 300 genes that most often appear with the factor in gene lists submitted for enrichment analysis

Co-occurring genes (298):
EGR1, ZNF493, ZNF790, ZNF420, ZNF529, ZNF568, ZNF571, ZNF528, NCOA3, ZFP14, ZNF594, ZNF573, ZNF260, ZNF567, EFNA2, ZNF302, ZNF43, ZNF107, ZNF570, BHLHE40, ZNF83, ZNF829, ZNF585A, ZNF606, ZNF461,
ZNF577, ZNF682, SGK3, ZNF33B, HHAT, ZNF226, COLEC11, LRIG1, CHEK2, ABCB1, ZNF566, SMIM29, IKZF2, ZNF585B, ZNF615, CREBRF, ZFP82, ZNF429, TSC22D3, PDPK1, ZNF33A, TP53INP1, PIGU, HECA, RORA,
HOOK2, DMTF1, ZNF607, ZNF300, ZNF91, SYTL2, AURKB, TCP11L2, ZNF254, CCNG2, ZNF85, ZNF776, GDF15, ZFP30, FZD9, KLHL24, ZNF234, ZNF404, BCL2L11, ZNF431, ZNF610, ZNF331, ZNF415, ZNF117, SERPINB8,
ZNF253, ZNF470, PXDN, FGFR1, BAZ2B, PLEKHA5, PMAIP1, ZNF608, ZNF793, GBP2, MELTF, SATB1, ZNF551, ZNF141, BCL11A, ZNF382, MDM4, ZFP36L2, ZNF605, ZNF506, ZNF780B, PLPPR3, TXNIP, ZNF708, ZNF181,
CHD6, PTCH1, ZNF738, ZNF256, ZNF550, MBTD1, SOX4, SENP7, ZNF160, ARHGAP42, VSIG2, RIGI, ZNF667, ZNF540, ZNF772, DDR2, FRY, ZBTB20, ZNF84, CDKN2AIP, JUN, NREP, ZNF649, ZNF875, ZNF383,
KLF12, ZSCAN18, ZNF235, ZNF347, PGF, RFX3, ZNF548, ZNF701, JMY, NDRG1, ZNF397, ZNF248, KIT, IFIT1, ZNF136, ZNF544, ZNF681, PRNP, PLAG1, DLEC1, TIMP3, TRIM52, HOOK1, IRS2, ZNF268,
ZNF549, ZNF850, PBX1, ZC3H6, ZNF292, CADPS2, TIA1, ACVR2B, FOS, SSBP2, YPEL1, LCOR, ZNF10, ZNF569, ZNF613, ZNF519, PMEL, RHOB, ARRDC3, ZNF93, ATP8A1, CREBZF, JMJD1C, TCF7L2, AKR1C3,
POLR1G, PKN1, AHSA2P, ZNF180, ZNF680, ZNF525, CXCL10, ADM, NKTR, ZMAT1, ZNF471, ZNF320, ATOSA, ZNF813, TSGA10, N4BP2L1, KMT2A, ZNF836, BMF, PRKCSH, IFIT2, ZNF440, CYP21A2, PNISR, CDKN1C,
BIRC3, POPDC1, PIK3IP1, FBXO32, THBS2, CXCL8, ZNF737, ZNF224, ZNF283, ZNF559, CXCR4, FLRT3, CPA4, AUTS2, RNF125, ZNF583, ZNF155, ZNF518A, ZNF845, PTP4A3, KLF7, ABCA1, CCDC146, MTF2, SLFN5,
FGD4, CXADR, ZNF441, ZNF211, ZNF844, CEP68, RIPOR2, ID3, DPYSL2, DDIT4, ZFP3, ZNF480, CCDC191, ZNF700, PCMTD2, BTG2, EFHC1, ING4, DDX60, LUC7L3, ZNF329, ZNF763, ZNF439, POLI, JARID2,
NBEA, ANKRD36, HBP1, APOL6, CFAP44, ADD3, ZNF678, ZNF350, DST, CYBRD1, PNRC1, AGO4, NUAK1, VCAN, KLF9, ZNF675, VLDLR, EPHA4, ZFP37, NFIA, ARID5B, ZSCAN12, CTSF, ZNF284, ZNF718,
ZNF527, ZNF69, ZNF611, PGAP1, SLC2A3, TET1, ZNF14, ZNF138, SYNE2, PHF3, UBN2, IGF1R, TRANK1, SIRT1, ABCA5, PIK3R1, KAT6B, RETREG1, PRKG1, SAMD9, CDKN1A, ZNF507, N4BP2

Transcription factor: ZNF345 (zinc finger protein 345)
